HYPERTROPHIC CARDIOMYOPATHY
Homo sapiens, Enrichr library ClinVar 2025

Set type: genes associated with a disease
Resource: https://www.ncbi.nlm.nih.gov/clinvar/

Genes (82):
ABCA1 ABCC9 ACTC1 ACTN2 AKAP9 ALPK3 ANK2 ANKRD1 BRAF CACNA1C CACNB2 CALR3 CASR CAV3 CRYAB CSRP3 CTF1 DES DMD DNAAF3 DSC3 DSG2 DSPP EYA4 FKRP
FLNC FMNL3 GAA GATAD1 HCN4 JPH2 JUP KCNE1 KCNH2 KCNJ5 KCNJ8 KCNQ1 KIF5B LAMA4 LAMP2 LDB3 LMNA LZTR1 MAP2K2 MASP1 MYBPC3 MYBPHL MYH6 MYH7 MYL2
MYL3 MYLK2 MYOM1 MYOZ2 MYPN NAT8 NEBL NEXN PDLIM3 PKP2 PLN PMS2 PRKAG2 PTPN11 RBM20 RNASE3 RYR2 SCN5A SGCB SLC25A4 SOS1 SSUH2 TCAP TMEM43 TNNI3
TNNT1 TNNT2 TPM1 TRIM63 TRPM4 TTR VCL
